Pathway: Histamine H2 receptor mediated signaling pathway
Species: Mus musculus
Database: PANTHER Pathway, Enrichment Map gene sets
Identifier: P04386
Note: members projected from human orthologs

Genes (22):
Prkar2a, Gnb4, Gng2, Gnb2, Gng7, Gng10, Gnal, Gnb1, Prkx, Prkacb, Adcy2, Gngt2, Prkaca, Gnb3, Gnb5, Gng12, Gng8, Prkar2b, Adcy7, Hrh2, Gng4, Gng3
